# tai (taiman)

Organism: Drosophila melanogaster
Source: GTRD 18.06
Method: at least one ChIP-seq meta-cluster of the factor in the promoter, -1000 to +100 bp from the transcription start site

Bound genes (32):
nebu, Dys, Lon, Mtl, frc, CG13896, CG13501, sp3, aralar1, Coq4, Art3, crp, sgll, Irbp18, PIG-F, CG14100, CG2993, CkIalpha, lncRNA:CR42794, Hsp27, CG5611, swa, mRpL23, CG32176, Gprk2,
mRpS10, CG9004, APP-BP1, PNPase, pkaap, jagn, asRNA:CR44512
